# peptide 2-hydroxyisobutyryltransferase activity

Organism: Homo sapiens
Source: Gene Ontology annotations
Aspect: molecular function
Evidence codes: EXP inferred from experiment; IEA electronic annotation

Catalysis of the reaction: 2-hydroxyisobutyryl-CoA + lysine in peptide = CoA + N-2-hydroxyisobutyryl-lysine-peptide.

Genes annotated directly (2):
- KAT5 (lysine acetyltransferase 5): enables, EXP PMID:29192674; IEA
- EP300 (EP300 lysine acetyltransferase): enables, EXP PMID:29775581; IEA

Identifier: GO:0106226
Parent terms: is a acyltransferase activity, transferring groups other than amino-acyl groups
